apoptotic process involved in embryonic digit morphogenesis (GO:1902263)
Rattus norvegicus, miEAA, GO Annotations indirect mature

microRNAs (5):
- rno-miR-24-3p
- rno-miR-221-3p
- rno-miR-222-3p
- rno-miR-34a-3p
- rno-miR-34a-5p
